Organism: Rattus norvegicus
Source: Alliance of Genome Resources disease annotations
Evidence codes: IEA electronic annotation

Associated genes (1):
- Myocd (myocardin): implicated via orthology, IEA based on MYOCD (Hsa), Myocd (Mmu)

Disease: congenital megabladder
A bladder disease characterized by a massively dilated urinary bladder with disruption of the smooth muscle in the wall of the bladder that has material basis in heterozygous mutation in the MYOCD gene on chromosome 17p12.
Identifier: DOID:0112014
Synonyms: MGBL
Parent terms: is a autosomal dominant disease; is a physical disorder; is a bladder disease
